Organism: Homo sapiens
Source: Rat Genome Database disease ontology annotations
Evidence codes: EXP inferred from experiment; IAGP association of genotype and phenotype; IDA direct assay; IEP expression pattern; ISO sequence orthology; ISS sequence or structural similarity

Genes annotated directly (31):
- DNMT1 (DNA methyltransferase 1): IEP PMID:21936853
- HLA-DQB1 (major histocompatibility complex, class II, DQ beta 1): susceptibility, IAGP PMID:16231148
- KDM4A (lysine demethylase 4A): IEP PMID:21936853
- CTLA4 (cytotoxic T-lymphocyte associated protein 4): EXP from CTD PMID:20596022 | susceptibility, IAGP PMID:23567921
- HLA-DQA1 (major histocompatibility complex, class II, DQ alpha 1): susceptibility, IAGP PMID:16231148
- KDM5A (lysine demethylase 5A): IEP PMID:21936853
- STX17 (syntaxin 17): EXP from CTD PMID:20596022
- IL18 (interleukin 18): susceptibility, IAGP PMID:24446726
- NFKB1 (nuclear factor kappa B subunit 1): IAGP from ClinVar PMID:25741868
- PTPN22 (protein tyrosine phosphatase non-receptor type 22): severity, IAGP PMID:16829308
- RAET1L (retinoic acid early transcript 1L): EXP from CTD PMID:20596022
- KDM1A (lysine demethylase 1A): IEP PMID:21936853
- MX1 (MX dynamin like GTPase 1): onset, IAGP PMID:10942113
- CXCR3 (C-X-C motif chemokine receptor 3): EXP from CTD PMID:22358057
- KDM4B (lysine demethylase 4B): IEP PMID:21936853
- IL1RN (interleukin 1 receptor antagonist): severity, IAGP PMID:8077705
- IL2 (interleukin 2): IDA PMID:3261574; ISO PMID:16297194
- EHMT2 (euchromatic histone lysine methyltransferase 2): IEP PMID:21936853
- PRDX5 (peroxiredoxin 5): EXP from CTD PMID:20596022
- CXCL10 (C-X-C motif chemokine ligand 10): EXP from CTD PMID:22358057
- CCHCR1 (coiled-coil alpha-helical rod protein 1): ISS from MouseDO
- HDAC1 (histone deacetylase 1): IEP PMID:21936853
- NOTCH4 (notch receptor 4): IAGP PMID:12589427
- ULBP3 (UL16 binding protein 3): EXP from CTD PMID:20596022
- IKZF4 (IKAROS family zinc finger 4): EXP from CTD PMID:20596022
- HDAC2 (histone deacetylase 2): IEP PMID:21936853
- HDAC7 (histone deacetylase 7): IEP PMID:21936853
- KDM4C (lysine demethylase 4C): IEP PMID:21936853
- TRPS1 (transcriptional repressor GATA binding 1): IAGP from ClinVar PMID:11112658
- IL2RA (interleukin 2 receptor subunit alpha): EXP from CTD PMID:20596022
- CXCL9 (C-X-C motif chemokine ligand 9): EXP from CTD PMID:22358057

Further genes annotated to more specific terms (7):
ASXL3, ATP1A3, CD3G, GHSR, SLC6A8, TP63, UGP2

Disease: alopecia areata
An autoimmune disease resulting in the loss of hair on the scalp and elsewhere on the body initially causing bald spots.
Identifier: DOID:986
Synonyms: alopecia circumscripta; circumscribed alopecia
Parent terms: is a autoimmune disease of skin and connective tissue; is a alopecia
Child terms with annotated genes: diffuse alopecia areata (7)
